CCSAP
Homo sapiens, miEAA, miRTarBase mature

microRNAs (48):
- hsa-miR-616-3p
- hsa-miR-510-3p
- hsa-miR-186-5p
- hsa-miR-4651
- hsa-miR-221-3p
- hsa-miR-302c-3p
- hsa-miR-6782-5p
- hsa-miR-215-5p
- hsa-miR-654-5p
- hsa-miR-541-3p
- hsa-miR-8087
- hsa-miR-520a-3p
- hsa-miR-92a-3p
- hsa-miR-520b-3p
- hsa-miR-29b-3p
- hsa-miR-3133
- hsa-miR-608
- hsa-miR-2053
- hsa-miR-3180-5p
- hsa-miR-340-5p
- hsa-miR-4311
- hsa-miR-302e
- hsa-miR-5701
- hsa-miR-4317
- hsa-miR-5590-3p
- hsa-miR-513b-3p
- hsa-miR-520c-3p
- hsa-miR-302a-3p
- hsa-miR-373-3p
- hsa-miR-520e-3p
- hsa-miR-1-3p
- hsa-miR-6721-5p
- hsa-miR-192-5p
- hsa-miR-372-3p
- hsa-miR-6766-5p
- hsa-miR-519b-3p
- hsa-miR-520a-5p
- hsa-miR-6756-5p
- hsa-miR-302d-3p
- hsa-miR-519a-3p
- hsa-miR-508-3p
- hsa-miR-335-5p
- hsa-miR-203a-3p
- hsa-miR-142-5p
- hsa-miR-525-5p
- hsa-miR-302b-3p
- hsa-miR-519c-3p
- hsa-miR-520d-3p
